Nab2 (Ngfi-A binding protein 2)
Mus musculus, RegNetwork

Targets (3):
- Egr2 (early growth response 2)
- Egr1 (early growth response 1)
- Chd4 (chromodomain helicase DNA binding protein 4)
